Phenotype: small external nares
Species: Mus musculus
Database: Mouse Genome Informatics, Mammalian Phenotype annotations of single-gene genotypes
Description: decreased size of the anterior openings to the nasal cavity
Identifier: MP:0013789
Synonyms: small anterior nares; small nostrils
Parent terms: is a abnormal external nares morphology

Genes whose perturbation gives this phenotype (1):
- Sfn (stratifin): Sfn<Er>/Sfn<Er> PMID:479550
